GO term: phenylethylamine metabolic process
Species: Rattus norvegicus
Database: Gene Ontology annotations
Description: The chemical reactions and pathways involving phenylethylamine, an amine with pharmacological properties similar to those of amphetamine, occurs naturally as a neurotransmitter in the brain, and is present in chocolate and oil of bitter almonds.
Identifier: GO:0042443
Synonyms: phenylethylamine metabolism
Parent terms: is a biogenic amine metabolic process
Child terms with annotated genes: phenylethylamine catabolic process (2)
Aspect: biological process
Evidence codes: IDA direct assay; IEA electronic annotation; IMP mutant phenotype

Genes annotated directly (2):
- Maob (monoamine oxidase B): involved in, IEA
- Maoa (monoamine oxidase A): involved in, IDA PMID:11754741; IMP PMID:11754741; IEA
